Organism: Mus musculus
Source: MSigDB 2026.2.Mm, Mammalian Phenotype Ontology

Members (18):
- Bmp8b (bone morphogenetic protein 8b)
- Clcn2 (chloride channel, voltage-sensitive 2)
- Dhcr24 (24-dehydrocholesterol reductase)
- Gt(ROSA)26Sor (gene trap ROSA 26, Philippe Soriano)
- Hip1 (huntingtin interacting protein 1)
- Hsd17b14 (hydroxysteroid (17-beta) dehydrogenase 14)
- Ip6k1 (inositol hexaphosphate kinase 1)
- Nsun2 (NOL1/NOP2/Sun domain family member 2)
- Sms (spermine synthase)
- Smyd4 (SET and MYND domain containing 4)
- Socs7 (suppressor of cytokine signaling 7)
- Spocd1 (SPOC domain containing 1)
- Trim37 (tripartite motif-containing 37)
- Tusc2 (tumor suppressor 2, mitochondrial calcium regulator)
- Ubb (ubiquitin B)
- Ubr2 (ubiquitin protein ligase E3 component n-recognin 2)
- Upk1a (uroplakin 1A)
- Usp42 (ubiquitin specific peptidase 42)

Set: MP_TESTIS_DEGENERATION
a retrogressive impairment of function or destruction of either or both of the male reproductive glands
Exact source: MP:0013600
